# anterior/posterior axon guidance (GO:0033564)

Organism: Danio rerio
Source: FishEnrichr library GO Biological Process 2018
Set type: genes annotated to a Gene Ontology biological process

Genes (10):
dcc extl3 fzd3a lhx1a lhx9 ntn1a robo2 scrib slit2 vangl2
